microRNA set: positive regulation of myeloid cell differentiation (GO:0045639)
Species: Rattus norvegicus
Database: miEAA, GO Annotations indirect mature

microRNAs (2):
- rno-miR-141-3p
- rno-miR-652-3p
